# TCR

Organism: Mus musculus
Source: NetPath, Enrichment Map gene sets
Note: members projected from human orthologs

Genes (222):
Abl1, Acbd6, Acly, Acp1, Acta1, Actr10, Ada, Adam9, Ahcy, Akt1, Anxa11, Anxa2, Arhgap35, Arhgdib, Arhgef2, Arhgef6, Arhgef7, Atf2, Atp1a1, Atp1a3, Bcl10, Bdh1, Bmf, Cabin1, Card11,
Caskin2, Cbl, Cblb, Cct8, Cd2, Cd28, Cd2ap, Cd3d, Cd3e, Cd3g, Cd4, Cd5, Cd7, Cd80, Cd82, Cd84, Cd86, Cdk1, Cebpb, Cgn, Chuk, Cltc, Creb1, Crebbp, Crk,
Crkl, Ctla4, Ctnnb1, Cyfip1, Dbnl, Ddx3x, Ddx49, Def6, Dgka, Diaph1, Dnajb1, Dnm2, Dock2, Dok1, Dok2, Dpysl2, Dusp3, Dyrk1a, Dyrk1b, Egr1, Eif3m, Elmo1, Elp3, Eno2, Epha3,
Eprs1, Erbin, Evl, Fcrl5, Fer, Flnb, Fyb1, G6pdx, Gab2, Gdi2, Git2, Golga5, Grap, Grap2, Grb2, Gsk3b, Hdac7, Hgs, Hnrnph3, Homer3, Hsp90ab1, Icos, Ikbkb, Inpp5d, Itk,
Itpr1, Itsn2, Jak3, Khdrbs1, Kirrel1, Lat, Lax1, Lck, Lcp2, Ldha, Ldhb, Lnpep, Lpxn, Ly9, Lyn, Map2k1, Map2k2, Map3k8, Mapk1, Mapk11, Mapk14, Mapk3, Mapk7, Mapk8, Mpzl1,
Msl2, Mtmr10, Muc1, Nck1, Nedd9, Nfam1, Nfatc1, Nfatc2, Nfkb1, Nfkbia, Nfkbib, Ogn, Pag1, Pak1, Pard3, Pecam1, Pgam1, Pgm1, Pi4ka, Pik3ap1, Pik3c2b, Pik3r1, Pik3r2, Pkm, Pkp4,
Plcg1, Plcg2, Ppp3cb, Prkcd, Prkd1, Prkd2, Prpf4b, Pstpip1, Ptk2, Ptk2b, Ptpn11, Ptpn12, Ptpn22, Ptpn6, Ptpra, Ptprc, Ptprh, Pttg1ip, Pxn, R3hcc1l, Raf1, Ran, Rap1a, Rapgef1, Rasa1,
Rasgrp1, Rasgrp2, Rela, Ripk2, Sdcbp, Sh2b3, Sh2d2a, Sh2d3c, Sh3bp2, Shb, Shc1, Sit1, Skap1, Skap2, Sla, Slamf6, Snrnp70, Sos1, Sos2, Src, Stam2, Stat1, Stk39, Stk4, Syk,
Tec, Tfrc, Trat1, Trim25, Tsg101, Tuba1a, Tuba4a, Tubb5, Txk, Txnrd1, Ubash3b, Unc119, Vasp, Vav1, Vav2, Vav3, Was, Wdr1, Wipf1, Ywhaz, Zap70, Zdhhc17
